GO term: borate transport
Species: Saccharomyces cerevisiae S288C
Database: Gene Ontology annotations
Description: The directed movement of borate into, out of or within a cell, or between cells, by means of some agent such as a transporter or pore. Borate is the anion (BO3)3-; boron is a group 13 element, with properties which are borderline between metals and non-metals.
Identifier: GO:0046713
Parent terms: is a inorganic anion transport
Child terms with annotated genes: borate transmembrane transport (3)
Aspect: biological process
Evidence codes: IBA biological aspect of ancestor; IDA direct assay; IMP mutant phenotype

Genes annotated directly (2):
- ATR1 (borate transporter): involved in, IMP PMID:19414602
- BOR1 (Bor1p): involved in, IMP PMID:12447444; IMP PMID:16923078; IDA PMID:17459946; IMP PMID:17459946; 1 more

Further genes annotated to more specific terms (1):
- ATR2 (Atr2p)
